Set: Nicotinamide riboside
Species: Homo sapiens
Database: Harmonizome dataset HMDB Metabolites of Enzymes
Link: http://www.hmdb.ca/metabolites/HMDB00855
Set type: metabolite
Association: protein-metabolite associations by manual literature curation
Measurement: association by literature curation

Genes (11):
NT5C2, NT5C1A, PNP, NT5C, NQO2, NMRK1, NT5C3A, NT5E, NT5C1B, NMRK2, NT5M
